# PD228183

Organism: Homo sapiens
Source: Probes & Drugs

Targets (5):
- MEN1 (menin 1): biochemical pActivity 4.6
- NPC1 (NPC intracellular cholesterol transporter 1): biochemical pActivity 5.55
- RORC (RAR related orphan receptor C): biochemical pActivity 4.45
- KMT2A (lysine methyltransferase 2A): biochemical pActivity 4.6
- RAB9A (RAB9A, member RAS oncogene family): biochemical pActivity 5.2
